negative regulation of protein localization to microtubule
Macaca mulatta, Gene Ontology annotations

Any process that stops, prevents or reduces the frequency, rate or extent of protein localization to microtubule.

Identifier: GO:1902817
Synonyms: down regulation of protein localisation to microtubule; down regulation of protein localization to microtubule; down-regulation of protein localisation to microtubule; down-regulation of protein localization to microtubule; downregulation of protein localisation to microtubule; downregulation of protein localization to microtubule
Parent terms: is a regulation of protein localization to microtubule; is a negative regulation of protein localization
Regulates: negatively regulates protein localization to microtubule
Aspect: biological process
Evidence codes: IBA biological aspect of ancestor; IEA electronic annotation

Genes annotated directly (4):
- ABHD17B (abhydrolase domain containing 17B, depalmitoylase): involved in, IBA; IEA
- ABHD17A (abhydrolase domain containing 17A, depalmitoylase): involved in, IBA
- TTBK2 (tau tubulin kinase 2): involved in, IEA
- MAP1A (microtubule associated protein 1A): involved in, IEA
